Organism: Homo sapiens
Source: ChEA3 tissue library, fibroblast
Content: genes co-expressed with the factor in samples of this tissue

Co-expressed genes (300):
RP11-701H24.9, SOX3, NPM1P14, HES3, TMEM196, C19orf48P, SRY, GNL3, RBMX, SETP5, RPL17, GAB4, RPL23A, RLN1, RAB19, HNRNPA1P12, RP11-472F14.4, SNHG32, RFPL4AP6, RP11-540D14.8, STOML3, NOP58, PHB2, ALG1L1P, MTCO1P55,
RP11-788A1.1, NOP56, DSCC1, CHRNA6, RP11-618P17.4, ADGRF3, NAP1L1P2, EIF4A2, CCAR1, RP11-462H3.2, BANK1, C12orf57, UST, DDX21, SCUBE2, FGF21, ZMYM2, H2BC6, RP11-240B13.2, HNRNPLP2, GINS1, TMEM45B, CSKMT, RABGGTB, MSX2P1,
RANBP1, GRB7, PMS2P2, PABPC1L2B, ZNF280A, SMPDL3B, TRAV22, HTR2C, FAM220CP, ZNF75A, RP5-1106H14.1, SCAND3, RP11-15H20.2, MTND4LP3, RPL21, CCT2, TAF1D, NDC1, NDUFS7, DKC1, RP11-495P10.4, HNRNPA1P73, HSPD1, SRPK1, CCT4,
HSPA8P17, TAF4B, RFWD3, RP11-2G1.2, TFAM, H2BC12L, MEMO1P4, TPTE2P2, H2AC25, NMU, FGF4, RP11-39H3.1, EZHIP, DEPDC1B, FHIP1A, NPM1, DHX9, DDX18, PAICS, LRFN2, H2BC7, C1QBP, DUSP29, PRSS44P, AGPAT5,
GEMIN5, NANOG, GLO1, KRTAP22-2, CCT5, PCDHA12, RCC1, ABCE1, MRPL3, NUP205, G3BP1, CSE1L, ORC1, POLR1B, BCCIP, HOMER1, LRRTM4, MLF1, NUP160, FERRY3, CDC25A, CDC5L, ADGRV1, TTK, H1-6,
TMEM107, HDAC2, VCY, VCY1B, RP11-639F1.3, HAUS6, FTLP12, CCT8, SINHCAF, CASP3, CCT6A, BUB1, EIF4A1, RPS29, SCRT2, RBM27, PIH1D1, KCNC3, NEK8, HES7, RPL3, ZBTB32, NUDCD1, RPL4, FAM201B,
CTC-327F10.1, LTA4H, CEBPZ, RPS13, CXorf65, XRCC5, RBM11, LCK, AC027612.4, CCT3, RNF138, TRAIP, LDHB, IPO11, GCNT2, CDC7, FRG2MP, THOC3, KCNG3, IPO7, ARHGAP19, CHST8, VRK1, NIFK, PLS1,
ANAPC1, CTC-518B2.8, MARS2, KRTCAP3, SET, FAM169A, GDAP1L1, RP11-419C19.3, RP11-353N4.5, COBL, ATL2, VASH2, RPL7P9, SELENOI, PRR23B, RP5-875O13.7, CSAG2, SLC25A13, CENPH, H2AC17, AK2, GMPS, EPB41L4B, KLHL23, SUGP1,
RAN, XPO1, CENPV, PROKR1, AC134915.1, ANP32A, UBE2V1P4, HTR3A, TEX10, RESF1, NUP155, RPRD1A, TCP1, KB-1592A4.16, NCAPD3, WDHD1, CCNB1IP1, RPS12P15, UBA2, ZNF732, DTL, MTHFD1, SRSF1, RPL39, AZIN1,
SPPL2B, WDR75, HNRNPC, EEF1A1P6, RP11-424E7.6, PPP1CC, NPM3, SUPT16H, IGF2BP1, POLR3G, PCDHA11, HMMR, PPP2CA, NLN, CRYGEP, PTPN6, BLM, ABCB5, USP43, USP44, RP11-5N11.1, DAZL, BEND4, ILF2, GTF3C2,
STRBP, TOMM20, BUB1B, PFAS, RTKN2, INTS13, NRAS, WDR3, CDCA7, MYCN, JPH1, GPR19, MCM10, RP5-862P8.2, EXO1, GAPDHP56, NUP210, GSTCD, GLDC, RYR2, PRKDC, STK26, XPO5, CAMKV, IPO5,
FUBP1, POLA1, CYCS, TENT5D, TARS1, PPAT, H2BC8, LIN9, FIGLA, RAD18, HIGD1AP6, HEATR1, RP11-112L18.1, RACK1, G3BP2, TC2N, UTP18, HSP90AB1, NUDT21, TXLNG, TRAP1, RPL5, ZNF678, POLR2G, GULP1

Transcription factor: PRMT3 (protein arginine methyltransferase 3)
